Disease: Sporadic CJD
Species: Homo sapiens
Database: DisGeNET, all sources
UMLS: C4310512
Class: Disease or Syndrome

Score 0.1 to 0.3 (1):
PRNP

Score below 0.1, mostly text-mined (29):
- APOE (apolipoprotein E)
- MAPT (microtubule associated protein tau)
- S100B (S100 calcium binding protein B)
- ENO2 (enolase 2)
- S100A1 (S100 calcium binding protein A1)
- STMN2 (stathmin 2)
- C4BPA (complement component 4 binding protein alpha)
- CHN2 (chimerin 2)
- CSF2 (colony stimulating factor 2)
- CTSD (cathepsin D)
- DAB1 (DAB adaptor protein 1)
- GH1 (growth hormone 1)
- IL6 (interleukin 6)
- LAMC2 (laminin subunit gamma 2)
- RPSA (ribosomal protein SA)
- EIF2AK2 (eukaryotic translation initiation factor 2 alpha kinase 2)
- PVALB (parvalbumin)
- RARB (retinoic acid receptor beta)
- RASA2 (RAS p21 protein activator 2)
- PRDX2 (peroxiredoxin 2)
- ABCB6 (ATP binding cassette subfamily B member 6 (LAN blood group))
- YWHAQ (tyrosine 3-monooxygenase/tryptophan 5-monooxygenase activation protein theta)
- BACE1 (beta-secretase 1)
- PPP1R14B (protein phosphatase 1 regulatory inhibitor subunit 14B)
- AHSP (alpha hemoglobin stabilizing protein)
- CARD14 (caspase recruitment domain family member 14)
- HECTD2 (HECT domain E3 ubiquitin protein ligase 2)
- ZBTB38 (zinc finger and BTB domain containing 38)
- PLCXD3 (phosphatidylinositol specific phospholipase C X domain containing 3)
